impaired spindle assembly in female meiosis
Mus musculus, Mouse Genome Informatics, Mammalian Phenotype annotations of single-gene genotypes

impairment of the aggregation, arrangement and bonding together of a set of components to form the spindle during a meiotic cell cycle in females

Identifier: MP:0014447
Synonyms: decreased female meiotic spindle assembly; reduced spindle assembly involved in female meiosis
Parent terms: is a abnormal spindle assembly in female meiosis

Genes whose perturbation gives this phenotype (2):
- Patl2 (protein associated with topoisomerase II homolog 2 (yeast)): Patl2<tm1b(EUCOMM)Hmgu>/Patl2<tm1b(EUCOMM)Hmgu> PMID:29661911
- Ubb (ubiquitin B): Ubb<tm1Rrk>/Ubb<tm1Rrk> PMID:18070917
